# Spondylometaphyseal dysplasia with cone-rod dystrophy

Organism: Homo sapiens
Source: Enrichr library Rare Diseases AutoRIF ARCHS4 Predictions
Set type: genes associated with a disease
Resource: https://amp.pharm.mssm.edu/geneshot/

Genes (200):
ABCA7, ABCD1, ABHD17A, ABR, ADCY7, AMDHD2, ANAPC2, ANKRD13D, ANXA11, AP1B1, AP5B1, AP5Z1, ARAF, ARAP1, ARHGAP27, ARHGAP30, ARHGAP4, ARHGAP45, ARHGEF1, ARHGEF18, ARHGEF2, ARRB2, CAMTA2, CCDC88B, CD4,
CD68, CHPF2, CIC, CLASRP, CLCN7, CORO7, CRTC2, CSK, CSNK1G2, CTSD, CTSZ, CUL9, CYBA, CYTH1, CYTH4, DBNL, DCAF15, DENND4B, DGKQ, DGKZ, DNM2, DOCK2, DOK1, DPP7, EFHD2,
EHBP1L1, ELF4, EMILIN2, EML3, ENGASE, FAM53B, FBRS, FCGRT, FERMT3, FHOD1, FMNL1, GAA, GAK, GIMAP1-GIMAP5, GMIP, GNAI2, GPSM3, GRINA, GRK2, GRK6, GRN, HCLS1, HDAC10, HLA-A, HPS1,
IFI30, IL10RA, IL17RA, IL4R, IRF5, ITGAM, ITGB2, JADE2, KCNAB2, KIAA0930, KLF13, KLF16, LAMP1, LAPTM5, LENG8, LGALS9, LRCH4, MAN1B1, MAN2B1, MAN2C1, MAP3K11, MAP3K3, MAPK8IP3, MAPKAPK2, METRNL,
MGAT1, MICAL1, MINK1, MLLT6, MOGS, MROH1, MVP, MYO1G, MYO9B, NBEAL2, NCKAP1L, NLRC5, NRROS, NUCB1, OGFR, OSCAR, PACS1, PARP10, PARVG, PIK3R5, PIP5K1C, PKN1, PLCB2, PLEKHM2, PLEKHO2,
PPM1M, PPP1R12C, PPP1R9B, PPP6R1, PSAP, PSTPIP1, PTK2B, PTPN6, RAB35, RAPGEF1, RASAL3, RASGRP2, RELT, REXO1, RIN3, RNF166, RPS6KA1, RPS6KA4, SBF1, SBNO2, SH3BP1, SH3BP2, SH3TC1, SIGLEC9, SIPA1,
SIRPA, SLC12A9, SLC15A3, SLC38A10, SLC8B1, SPI1, STAB1, STAT6, STXBP2, SUN2, TAOK2, TBC1D2B, TBC1D9B, TCIRG1, TEP1, TEPSIN, TFEB, TGFB1, TLE5, TLN1, TMC6, TMC8, TMEM127, TMEM259, TNFRSF14,
TNFRSF1B, TNK2, TPCN1, TRABD, TRAPPC10, TRAPPC14, TRPM2, TRPV2, TTC7A, TUBGCP6, TYK2, TYMP, UAP1L1, UNC13D, UNC93B1, USF1, USF2, VASP, WASH2P, WDR81, XAB2, ZMIZ2, ZNF865, ZSWIM8, ZYX
